LINC01811
Homo sapiens, Enrichr library lncHUB lncRNA Co-Expression

Set type: genes whose expression correlates most with the named gene across public RNA-seq samples
Resource: https://amp.pharm.mssm.edu/lnchub/

Genes (100):
- TRIM2 (tripartite motif containing 2)
- SUGT1 (SGT1 assembly cochaperone of MIS12 kinetochore complex)
- BRCA2 (BRCA2 DNA repair associated)
- NCR3LG1 (natural killer cell cytotoxicity receptor 3 ligand 1)
- GPALPP1 (GPALPP motifs containing 1)
- ZBTB38 (zinc finger and BTB domain containing 38)
- DIAPH2 (diaphanous related formin 2)
- ZNF800 (zinc finger protein 800)
- USP12 (ubiquitin specific peptidase 12)
- USP37 (ubiquitin specific peptidase 37)
- EIF1AX (eukaryotic translation initiation factor 1A X-linked)
- ZNF518A (zinc finger protein 518A)
- POU5F2 (POU domain class 5, transcription factor 2)
- TAS2R13 (taste 2 receptor member 13)
- ABHD13 (abhydrolase domain containing 13)
- ZNF283 (zinc finger protein 283)
- XIAP (X-linked inhibitor of apoptosis)
- TAS2R3 (taste 2 receptor member 3)
- ROCK2 (Rho associated coiled-coil containing protein kinase 2)
- SATB2 (SATB homeobox 2)
- MTMR8 (myotubularin related protein 8)
- OR6A2 (olfactory receptor family 6 subfamily A member 2)
- XPO4 (exportin 4)
- ZDHHC20 (zDHHC palmitoyltransferase 20)
- SPMIP10 (sperm microtubule inner protein 10)
- PBOV1 (prostate and breast cancer overexpressed 1)
- TAS2R4 (taste 2 receptor member 4)
- PRELID2 (PRELI domain containing 2)
- SPIN2A (spindlin family member 2A)
- NEK3 (NIMA related kinase 3)
- ZNF891 (zinc finger protein 891)
- MTRNR2L4 (MT-RNR2 like 4 (pseudogene))
- RBM41 (RNA binding motif protein 41)
- TYW5 (tRNA-yW synthesizing protein 5)
- RNF43 (ring finger protein 43)
- OR10A2 (olfactory receptor family 10 subfamily A member 2)
- CD46 (CD46 molecule)
- R3HDML (R3H domain containing like)
- FSIP2 (fibrous sheath interacting protein 2)
- DGKH (diacylglycerol kinase eta)
- AVL9 (AVL9 cell migration associated)
- GCNT7 (glucosaminyl (N-acetyl) transferase family member 7)
- TRABD2A (TraB domain containing 2A)
- NUFIP2 (nuclear FMR1 interacting protein 2)
- TRAF5 (TNF receptor associated factor 5)
- TAS2R50 (taste 2 receptor member 50)
- ATP10B (ATPase phospholipid transporting 10B (putative))
- POF1B (POF1B actin binding protein)
- AKAP11 (A-kinase anchoring protein 11)
- SLC12A2 (solute carrier family 12 member 2)
- PLCB4 (phospholipase C beta 4)
- CCDC122 (coiled-coil domain containing 122)
- KIF5B (kinesin family member 5B)
- NOX1 (NADPH oxidase 1)
- SCML1 (Scm polycomb group protein like 1)
- PRELID3B (PRELI domain containing 3B)
- RLIM (ring finger protein, LIM domain interacting)
- UBN2 (ubinuclein 2)
- GPCPD1 (glycerophosphocholine phosphodiesterase 1)
- DLEU7 (deleted in lymphocytic leukemia 7)
- PRSS48 (serine protease 48)
- CDH17 (cadherin 17)
- ARL13A (ARF like GTPase 13A)
- POC1B (POC1 centriolar protein B)
- SLC35A3 (solute carrier family 35 member A3)
- SLX4IP (SLX4 interacting protein)
- MED14 (mediator complex subunit 14)
- LCOR (ligand dependent nuclear receptor corepressor)
- CD200R1L (CD200 receptor 1 like)
- N4BP2L2 (NEDD4 binding protein 2 like 2)
- UBE3D (ubiquitin protein ligase E3D)
- NFAT5 (nuclear factor of activated T cells 5)
- TAS2R30 (taste 2 receptor member 30)
- KDM7A (lysine demethylase 7A)
- OR2AG1 (olfactory receptor family 2 subfamily AG member 1)
- NEBL (nebulette)
- TTI2 (TELO2 interacting protein 2)
- VMA21 (vacuolar ATPase assembly factor VMA21)
- OR2D2 (olfactory receptor family 2 subfamily D member 2)
- GLIPR1L1 (GLIPR1 like 1)
- PTBP3 (polypyrimidine tract binding protein 3)
- OR1J2 (olfactory receptor family 1 subfamily J member 2)
- ANKRD61 (ankyrin repeat domain 61)
- GPR82 (G protein-coupled receptor 82)
- GPR160 (G protein-coupled receptor 160)
- RUBCNL (rubicon like autophagy enhancer)
- BRWD3 (bromodomain and WD repeat domain containing 3)
- FRYL (FRY like transcription coactivator)
- INO80D (INO80 complex subunit D)
- SULT1B1 (sulfotransferase family 1B member 1)
- TRIM13 (tripartite motif containing 13)
- IL23R (interleukin 23 receptor)
- ZC3H12B (zinc finger CCCH-type containing 12B)
- XK (X-linked Kx blood group antigen, Kell and VPS13A binding protein)
- SRPK1 (SRSF protein kinase 1)
- ADAT2 (adenosine deaminase tRNA specific 2)
- PUS7L (pseudouridine synthase 7 like)
- OR10A5 (olfactory receptor family 10 subfamily A member 5)
- FERMT1 (FERM domain containing kindlin 1)
- ADAM32 (ADAM metallopeptidase domain 32)
